# ribonucleotide binding

Organism: Bos taurus
Source: Gene Ontology annotations
Aspect: molecular function
Further genes annotated only to more specific terms: 1600
Evidence codes: IEA electronic annotation

Binding to a ribonucleotide, any compound consisting of a ribonucleoside that is esterified with (ortho)phosphate or an oligophosphate at any hydroxyl group on the ribose moiety.

Genes annotated directly (1):
- PRIM1 (DNA primase subunit 1): enables, IEA

Identifier: GO:0032553
Parent terms: is a nucleotide binding; is a carbohydrate derivative binding
Child terms with annotated genes: FMN binding (14); purine ribonucleotide binding (1586); pyrimidine ribonucleotide binding (1)
